PD228108
Homo sapiens, Probes & Drugs

Targets (12):
- AGTR1 (angiotensin II receptor type 1): biochemical pActivity 5.69
- ALDH1A1 (aldehyde dehydrogenase 1 family member A1): biochemical pActivity 4.95
- FBXO3 (F-box protein 3): biochemical pActivity 5.9
- FFP: biochemical pActivity 5.6
- HPGD (15-hydroxyprostaglandin dehydrogenase): biochemical pActivity 5.6
- KMT2A (lysine methyltransferase 2A): biochemical pActivity 4.9
- MAPT (microtubule associated protein tau): biochemical pActivity 5.45
- MEN1 (menin 1): biochemical pActivity 4.9
- NPSR1 (neuropeptide S receptor 1): biochemical pActivity 4.9
- RORC (RAR related orphan receptor C): biochemical pActivity 5.38
- SKA: biochemical pActivity 5.62
- TGR: biochemical pActivity 7.0
